# hydrogen peroxide catabolic process

Organism: Homo sapiens
Source: Harmonizome dataset GO Biological Process Annotations
Set type: biological process
Association: gene-biological process associations from curated gene annotations
Measurement: association by literature curation

The chemical reactions and pathways resulting in the breakdown of hydrogen peroxide (H2O2). (Gene Ontology, GO_0042744)

Genes (17):
- GPX3 (glutathione peroxidase 3)
- PXDN (peroxidasin)
- GPX1 (glutathione peroxidase 1)
- PRDX3 (peroxiredoxin 3)
- LPO (lactoperoxidase)
- EPX (eosinophil peroxidase)
- MPO (myeloperoxidase)
- PRDX6 (peroxiredoxin 6)
- PRDX1 (peroxiredoxin 1)
- PXDNL (peroxidasin like)
- DUOX1 (dual oxidase 1)
- CAT (catalase)
- PRDX2 (peroxiredoxin 2)
- DUOX2 (dual oxidase 2)
- HBB (hemoglobin subunit beta)
- TPO (thyroid peroxidase)
- GPX4 (glutathione peroxidase 4)

Link: http://amigo.geneontology.org/amigo/term/GO:0042744
